Gene list: 17174972-TableS1
Species: Homo sapiens
Database: Harmonizome dataset GeneSigDB Published Gene Signatures
Study: PMID:17174972
Link: http://genesigdb.org/genesigdb/signaturedetail.jsp?signatureId=17174972-TableS1
Set type: PubMedID
Association: gene-PubMedID associations by PubMedID of publication reporting gene signature
Measurement: association by data aggregation

Genes (345):
TLR1, LILRB1, IL9R, ITGAX, TNFSF14, CDH1, CD48, CLEC10A, CDH5, CD1D, CD74, L1CAM, NGFR, TNFSF13B, ADAM8, CD36, FUT4, CEACAM1, ITGA2, SIRPB2, CD28, FGFR2, CD14, CD160, IL1R2,
MELTF, CCR5, KLRK1, CCR3, KIR2DL1, FASLG, LAMP1, CD3E, LILRA3, FZD10, PDCD1LG2, NECTIN3, LILRA1, CCR2, TNFRSF12A, GP5, CXCR4, RHAG, LY9, LILRB4, MS4A1, CD82, LEPR, CD2, IL3RA,
CD83, KDR, PLXNC1, MCAM, TSPAN7, SEMA7A, LILRB5, LRP1, LAMP3, TLR3, IL18RAP, TLR2, ITGB1, PTGDR2, SELE, BTLA, TNFRSF8, IL7R, SLC3A2, CD9, ICOSLG, CD96, IL13RA1, ENG, CD79B,
TLR10, CSF3R, CD58, KIR2DL3, KIR3DL2, ITGAL, TNFRSF10C, KLRC1, FGFR1, ICAM4, LAMP2, KEL, PLAUR, FCGR3A, FGFR3, BMPR1B, TNFSF10, LILRA2, SIGLEC6, BSG, TLR9, CD33, FCER2, ENPEP, TNFSF4,
SLAMF1, BMPR1A, RHCE, IGF1R, CD248, PVR, CD6, CCR6, TNFRSF11A, THY1, TNFSF13, CSF2RB, PTGFRN, IL2RA, CR2, MRC1, TNFRSF1B, ACE, CD59, IGF2R, LILRB2, CD53, GYPA, FCGR2C, TLR6,
PROCR, GYPC, CEACAM5, ART4, ICAM2, SDC1, CD4, ERBB2, CD1E, CD37, PROM1, LILRA4, TNFRSF13B, IL18R1, CD7, TFRC, NECTIN2, CD52, IL13RA2, LIFR, ABCG2, LY75, CD3D, CD99, ITGA5,
IL6ST, CCR8, CD47, LILRB3, CD5, IL2RB, ITGA2B, JAM2, LILRP1, MSR1, MST1R, THBD, KLRB1, GP9, VCAM1, SLAMF7, CD3G, CD40, MUC1, CEACAM8, FCGR1A, CD81, CDCP1, ADAM17, ABCB1,
CD40LG, GGT1, CD300C, TNFRSF10A, CD93, NCAM1, ICAM3, SIRPB1, FCAR, TNFRSF1A, TNFSF11, CD274, SELL, IL6R, GP1BA, ITGB4, CD180, ITGA4, LAIR2, PDCD1, CD22, IL1R1, IFNGR1, CD63, FCGR2B,
FCRL5, SLC4A1, ENTPD1, TNFRSF10D, KIR3DL1, CD72, ANPEP, BST1, TNFSF8, IL4R, TNFRSF13C, CD1B, ITGA6, KLRC2, IL10RA, CD86, ALCAM, CD302, LAG3, TLR8, IL5RA, CCR7, CD80, KIR3DP1, CD200,
IL10RB, CD300A, NCR1, KIR3DS1, ICOS, CD276, F3, TNFRSF17, PDGFRA, SIGLEC5, PDGFRB, DDR1, SPN, HMMR, LILRP2, KIR2DS4, CCR1, RHD, TNFRSF9, ICAM1, CD19, CSF2RA, CD151, FCGR3B, ADGRE2,
CD68, PECAM1, FLT3, DPP4, CR1, SLC44A1, CXCR6, TEK, CD164, BTN3A1, NCR2, FCGR2A, CD1A, ITGAD, BST2, FZD9, IFITM1, PTPRJ, CCR9, CD177, ITGAE, SIGLEC9, CD69, CXCR3, ITGAM,
CD320, NECTIN1, CD244, ATP1B3, NCR3, ITGA1, VPREB1, FZD4, ITGAV, SEMA4D, CD226, IL12RB1, SIGLEC7, CD8A, ART1, TNFRSF4, CD163, CEACAM6, GP1BB, TLR4, KIT, INSR, ACKR1, PRNP, CD79A,
F11R, ALK, MRC2, MME, DDR2, CD34, CEACAM3, SELPLG, CDH2, ADGRE5, TNFRSF10B, CD109, CD84, CD38, NT5E, GYPB, CLEC4C, ADAM10, KIR2DL4, IL2RG, CSF1R, PTPRC, CCR4, MPL, CD44,
IGSF8, CD1C, ITGB2, NRP1, ITGA3, PSG1, JAG1, CD247, FGFR4, CD209, CTLA4, IGLL1, LAIR1, FAS, CD207, KLRD1, CLEC4M, FUT3, SELP, ENPP3
